Gene list: Carcinoma, Endometrioid
Species: Homo sapiens
Database: Harmonizome dataset CTD Gene-Disease Associations
Link: http://ctdbase.org/detail.go?type=disease&acc=MESH:D018269
Set type: disease
Association: gene-disease associations by manual literature curation
Measurement: association by literature curation

Genes (123):
MSLN, PGR, F7, SERPINE1, DCN, TSC22D3, NEXN, LDHA, TERT, BCL2L11, F3, ERBB2, VCAM1, C3, VEGFA, ESR2, FSHB, CDKN1A, MOK, NME1, IGFBP4, SERPINC1, LHB, GSN, TP53,
ABCB1, CDK2, KLK3, ABCB4, MMP9, RGS10, FAM107A, CASP2, STMN1, TIMP3, EPO, GADD45A, LTBP1, CFLAR, TFAP2A, COL6A2, E2F3, CCNB1, CCND1, BRCA1, SOD2, RB1, SGK1, CYCS, SRGN,
MTSS1, PCNA, ESR1, BGN, MGMT, FAS, ZFP36L2, TUBB, F2, TYMS, C1QA, PSAP, IGFBP3, ZFP36L1, TFPI, COL6A3, BCAT1, MAP2K1, MKI67, FHL1, WNT4, H2AX, TOP2A, BAD, ABCC3,
CD40LG, SLC31A1, TAP1, VIM, CLU, FASLG, MAD2L1, FGF7, CFD, MCL1, HMMR, PROC, SLC1A3, EPCAM, MYC, BCL2L1, CAT, MDM2, MAP3K1, ABCG2, GSTP1, TNFSF10, NR1I2, BAX, ABCC5,
DKK1, NUSAP1, HSD17B4, PTGES, BUB1B, TPI1, TNFRSF10A, TNC, PLK1, MAPK14, SNED1, OSBPL10, ENPP2, ALDOA, BCL2, AR, RBM17, ABCC1, CITED2, CDK1, NRP1, PTGS2, AURKA
